Organism: Xenopus laevis
Source: Gene Ontology annotations
Aspect: molecular function
Evidence codes: IEA electronic annotation; ISS sequence or structural similarity

Genes annotated directly (3):
- cmpk1.S: enables, IEA
- ak8.L: enables, ISS
- cmpk1.L: enables, IEA

GO term: dCMP kinase activity
Catalysis of the reaction: ATP + dCMP = ADP + dCDP.
Identifier: GO:0036431
Synonyms: ATP:dCMP phosphotransferase activity
Parent terms: is a deoxynucleoside phosphate kinase activity, ATP as phosphate donor
